Organism: Drosophila melanogaster
Source: Alliance of Genome Resources disease annotations
Evidence codes: IEA electronic annotation

Associated genes (20):
- nec (necrotic): implicated via orthology, IEA based on SERPINA1 (Hsa)
- Spn27A (Serpin 27A): implicated via orthology, IEA based on SERPINA1 (Hsa)
- Spn28B (Serpin 28B): implicated via orthology, IEA based on SERPINA1 (Hsa)
- Spn28Da (Serpin 28Da): implicated via orthology, IEA based on SERPINA1 (Hsa)
- Spn28Db (Serpin 28Db): implicated via orthology, IEA based on SERPINA1 (Hsa)
- Spn28Dc (Serpin 28Dc): implicated via orthology, IEA based on SERPINA1 (Hsa)
- Spn28F (Serpin 28F): implicated via orthology, IEA based on SERPINA1 (Hsa)
- Spn31A (Serpin 31A): implicated via orthology, IEA based on SERPINA1 (Hsa)
- Spn38F (Serpin 38F): implicated via orthology, IEA based on SERPINA1 (Hsa)
- Spn42Dd (Serpin 42Dd): implicated via orthology, IEA based on SERPINA1 (Hsa)
- Spn43Aa (Serpin 43Aa): implicated via orthology, IEA based on SERPINA1 (Hsa)
- Spn47C (Serpin 47C): implicated via orthology, IEA based on SERPINA1 (Hsa)
- Spn53F (Serpin 53F): implicated via orthology, IEA based on SERPINA1 (Hsa)
- Spn55B (Serpin 55B): implicated via orthology, IEA based on SERPINA1 (Hsa)
- Spn88Ea (Serpin 88Ea): implicated via orthology, IEA based on SERPINA1 (Hsa)
- Spn88Eb (Serpin 88Eb): implicated via orthology, IEA based on SERPINA1 (Hsa)
- Tehao (tehao): implicated via orthology, IEA based on Tlr2 (Rno), Tlr4 (Rno)
- Tl (Toll): implicated via orthology, IEA based on Tlr2 (Rno), Tlr4 (Rno)
- Toll-9 (Toll-9): implicated via orthology, IEA based on Tlr2 (Rno)
- Tollo (tollo): implicated via orthology, IEA based on Tlr4 (Rno)

Disease: ileitis
An inflammatory bowel disease characterized by inflammation located in ileum, has symptom diarrhea, has symptom abdominal pain, often in the right lower quadrant, has symptom weight loss.
Identifier: DOID:0060189
Synonyms: Crohn's ileitis
Parent terms: is a Crohn's disease; is a Ileal Diseases; is a Enteritis
